Organism: Homo sapiens
Source: Human Reference Atlas ASCT+B tables
Organ: allen brain
References: Siletti, Kimberly et al. 2022. "Transcriptomic diversity of cell types across the adult human brain." bioRxiv. https://doi.org/10.1101/2022.10.12.511898; https://doi.org/10.1101/2022.10.12.511898

Gene markers (3):
TFAP2D, CTC-340A15.2, NDST4

Cell type: Splat_364, allen brain
Located in: midbrain (mesencephalon)
